Organism: Caenorhabditis elegans
Source: WormEnrichr library RNAi Phenotypes WormBase 2018
Set type: genes associated with a phenotype

Genes (27):
acs-1, gna-2, cyk-1, ani-2, ect-2, ego-1, arx-2, K06A5.2, ced-10, cyk-4, icp-1, wve-1, unc-45, rac-2, mig-2, Y39G10AR.9, cdc-42, car-1, zen-4, pfn-1, ubc-12, M03D4.4, ani-1, nud-1, cdc-25.1,
wsp-1, rho-1

Gene list: cleavage furrow defective early emb WBPhenotype:0001129
